Organism: Candidozyma auris
Source: Gene Ontology annotations
Aspect: molecular function
Evidence codes: IEA electronic annotation

Genes annotated directly: enables, IEA (49):
B9J08_001599, CJI97_002263, CJI97_002955, CJI97_002264, B9J08_000533, B9J08_005144, B9J08_005145, B9J08_002195, B9J08_003996, B9J08_003075, CJI97_004783, B9J08_002898, B9J08_000660, CJI97_003444, B9J08_004457, CJI97_000680, CJI97_002937, CJI97_003443, B9J08_000667, CJI97_002972, CJI97_001587, CJI97_000535, B9J08_004669, B9J08_003938, B9J08_003368,
CJI97_005228, CJI97_000668, B9J08_002881, CJI97_005566, B9J08_002072, B9J08_003842, CJI97_004027, B9J08_003369, B9J08_002073, CJI97_003915, CJI97_001012, B9J08_001904, B9J08_004845, CJI97_004521, CJI97_004698, CJI97_003487, B9J08_000679, B9J08_005483, CJI97_005229, B9J08_002750, B9J08_003412, CJI97_003147, B9J08_000993, B9J08_004754

GO term: protein heterodimerization activity
Binding to a nonidentical protein to form a heterodimer.
Identifier: GO:0046982
Parent terms: is a protein dimerization activity
